Increased Heart Left Ventricle Size (MP:0010579)
Mus musculus, Enrichr library KOMP2 Mouse Phenotypes 2022

Set type: genes associated with a phenotype
Resource: https://www.mousephenotype.org/

Genes (23):
Alpk3, Arhgap24, Atp1a1, Btbd8, Col11a1, Dnd1, Eftud2, Erg, Fzd8, Gcdh, Gngt2, Iqcb1, Man1b1, Map3k12, Mthfd2, Oxa1l, Prdm15, Rai2, Scn2b, Skil, Slc10a2, Slc2a12, Tonsl
